auditory receptor cell development (GO:0060117)
Mus musculus, miEAA, GO Annotations indirect mature

microRNAs (21):
- mmu-let-7b-5p
- mmu-miR-1192
- mmu-miR-124-3p
- mmu-miR-136-5p
- mmu-miR-15a-5p
- mmu-miR-181a-5p
- mmu-miR-200a-3p
- mmu-miR-200b-3p
- mmu-miR-24-3p
- mmu-miR-301b-3p
- mmu-miR-3475-3p
- mmu-miR-425-5p
- mmu-miR-466a-3p
- mmu-miR-466d-3p
- mmu-miR-466l-3p
- mmu-miR-495-3p
- mmu-miR-5114
- mmu-miR-5133
- mmu-miR-541-5p
- mmu-miR-690
- mmu-miR-7b-5p
